malathion
Homo sapiens, DSigDB

Evidence: PubChem bioassay activity

Targets (5):
- CYP3A4 (cytochrome P450 family 3 subfamily A member 4): Potency 1.0 uM
- TDP1 (tyrosyl-DNA phosphodiesterase 1): Potency 0.0217 uM; Potency 4.3277 uM
- VDR (vitamin D receptor): Potency 28.1838 uM
- NFE2L2 (NFE2 like bZIP transcription factor 2): Potency 6.859 uM; Ratio Potency (uM) 29.7665 uM; Potency 48.5577 uM
- AHR (aryl hydrocarbon receptor): Potency 30.6379 uM; AhR Potency (uM) 32.9237 uM
